Organism: Homo sapiens
Source: Enrichr library Cancer Cell Line Encyclopedia
Set type: genes highly expressed in a cancer cell line relative to other lines
Resource: https://portals.broadinstitute.org/ccle/home

Genes (422):
CIMAP1D, GRWD1, POMK, OXSM, LOC100287177, LOC654780, FGR, SPO11, CABP4, GLT8D1, CD48, TNN, SYCP3, ZBP1, SPAM1, TLE6, VENTXP1, GPRC5D, ST3GAL6, LINC00523, IL12A, MED7, UAP1, ITGA8, NES,
SLC25A42, SLC22A24, SLA, LOC400958, BTN2A2, IRF4, RNF122, SHISAL2A, TPST2, LOC100128946, IL6R, MGAT3, MB, LOC100506776, CABP2, SNAI3, FICD, HAX1, LINC00955, OXER1, LOC503519, INTS12, KHDC1L, ASB2, SLC6A18,
ZC2HC1B, DNAAF1, LOC100506659, MLC1, PXT1, KPLCE, AQP8, OTUD5, NR5A1, TRAPPC5, SLC5A2, CYP3A43, SLAMF7, ANKRD49, A4GNT, EDEM3, GIN1, KCND3, RCBTB2, OPRL1, EVI2B, COL9A1, CCKAR, GABRR1, INPP4A,
PRM3, CCL4, PRDM1, TSHR, KCNA2, RLN3, KBTBD3, CXCR3, MRPL54, LOC100506762, LIME1, DCPS, LINC00528, LOC285577, CYSLTR1, GNLY, TRIM61, TREX2, TMEM266, ABCB9, MIF-AS1, CALHM3, PEX16, ADGRG5, SILC1,
ZNF675, PLAAT2, MYCBPAP, LOC100506063, MZB1, LOC100507423, CPNE5, OOEP, UCN3, RBM38, LOC100506591, FES, CASP3, ACP4, HOOK3, SLC22A31, CDH15, PIN1P1, TIGIT, SNX18, MAGEA4, IFNAR2, RBFA, LOC730227, CCDC159,
ANKRD23, STON2, IGHE, DRC2, LSP1, RFPL3S, SMIM21, CCDC39, DENND6B, DPY19L2P3, ARMC2, PIM2, APBA3, SSX1, SH2D2A, RMDN2, CYTH4, FAM133A, CD28, LOC284749, AMPD1, SEMA4A, PMVK, LOC644714, KCNK12,
PLA2G2D, THEMIS2, LOC100507047, WFDC8, SCNN1B, CASC16, PACSIN1, LAX1, IL17A, ZSCAN10, TPO, PPCDC, FAM30A, OR2F2, IL10RA, SLC25A14, LOC100287598, NSD2, CLECL1, GNG7, LOC90834, NEURL2, ANGPT4, STAT4, SRPRA,
PHAX, NXNL2, SELPLG, LILRP2, UBE2J1, ZGPAT, THAP1, AFMID, CCDC32, SUB1, ADORA2A, SPRR2A, DERL3, ZNF341, GPATCH11, ASB15, RBMX2, GVINP1, B4GALT3, MAGEB1, PDK1, KMT2E-AS1, TTLL10, CD38, GAS2L2,
CIDEA, GPRIN3, COL24A1, ROPN1L, FDXACB1, LOC100128977, BSND, TRAPPC4, DNAJB9, CD300A, C16orf54, BMP8B, PCDH12, PPP3CA-DT, LOC100505890, KLK14, MAPKAPK2, POU5F1P4, DPM1, C11orf65, MIP, ACOXL, GFOD1, ZAN, EPX,
MC2R, EAF2, CEP164, MESP2, H1-6, OTUB2, C11orf71, ECE2, SPACA3, LINC01547, ELL, LOC100131496, FGF22, IZUMO4, CLN6, LY9, XIAP, ABCA7, SH2B2, TIMD4, DHRS7C, COL20A1, CASP10, CALML4, MIOX,
LOC100505947, LOC100130275, SPPL2C, CCR10, CYP2C19, DNAH1, CES4A, LINC00208, LOC100506838, LOC100507562, GDPD2, MRGPRG-AS1, DNAJB12, OR2M4, LOC283688, GUCY1A1, EVI5L, KRTAP13-1, LOC100506107, MORC1, MEI1, SLC25A20, TIMM8B, C21orf91, METTL21C,
LILRB4, LOC100130872, LOC100128909, LOC285326, DNAJC1, LENEP, ANKRD39, SCYL3, LOC285463, RNF133, STH, ODF4, MDM2, IL23R, KRT37, TTC41P, SNORA25, CCR1, CYTIP, SPCS1, FAM186B, EOLA2, C20orf141, LOC340074, LDLRAP1,
RAB30, OR3A2, ABHD16B, MTDH, LOC100652768, PNOC, TREML2, LOC100505518, NAPSA, STK17B, JCHAIN, C21orf91-OT1, CALHM6, PRKAG3, ST8SIA2, MCL1, LOC100506104, TRAV8-3, TEX19, TENT5C, UPP2, LY6G6F, ITGAL, GUSBP5, NDNF,
LRRC71, IGLL3P, EIF2AK3, LINGO3, LOC646762, SPATA31E1, LOC286135, TRAF3IP3, HOMER3, PPP4R3C, FCRL2, LOC100507114, IGFLR1, SRP19, LOC100507470, ATXN8OS, LOC100505877, MAGEE2, ST8SIA4, ANKRD36BP2, MTMR12, MANEA, RAB24, RHO, ITGB7,
DENND2C, GHRLOS, LOC100287216, CORO7, CCL1, CLEC7A, PPP3CC, AIRE, KCNK16, FLJ25758, IGKC, MYH15, POU2AF1, RSPH4A, CRYBB1, TAS2R1, GFER, NGLY1, LOC100506571, FAM3B, VWA3A, SIRT6, MAGEB3, COMMD3, LAMP5,
LOC100128751, GRIK4, LOC100505697, LOC100505963, C20orf181, UBL4A, P2RY6, UTP14A, MAGEC1, HCST, RASAL3, ARHGAP4, PPP1R16B, LOC100506252, MAF, MFSD6L, CHCHD2, MGC44328, RPL10L, PRKCG, TNFRSF17, HTR2C, KCNA3, IL12RB1, GABRG2,
NXPE3, GABRR2, ALDH16A1, TXNDC11, UTP3, VWA5B1, GRK6, OXR1, SPP2, SNHG9, CST8, LINC00308, LOC283194, COL19A1, SLC2A5, ANKRD34C, SIRAL1, CLDN17, XYLT1, SERPINA12, LOC255411, ZNF335

Gene list: NCIH929 HAEMATOPOIETIC AND LYMPHOID TISSUE
